Organism: Homo sapiens
Source: miEAA, miRTarBase mature

microRNAs (10):
- hsa-miR-6884-5p
- hsa-miR-3922-5p
- hsa-miR-181a-2-3p
- hsa-miR-485-5p
- hsa-miR-4708-3p
- hsa-miR-4718
- hsa-miR-524-5p
- hsa-miR-520d-5p
- hsa-miR-6809-5p
- hsa-let-7c-3p

microRNA set: PSD
